Organism: Bos taurus
Source: Gene Ontology annotations
Aspect: biological process
Evidence codes: IBA biological aspect of ancestor; IEA electronic annotation

Genes annotated directly (1):
- CLRN1 (clarin 1): involved in, IBA; IEA

Genes annotated directly: involved in, IEA (5):
CDH23 MYO7A PCDH15 USH1C USH1G

GO term: equilibrioception
The series of events required for an organism to receive an orientational stimulus, convert it to a molecular signal, and recognize and characterize the signal. Equilibrioception refers to a combination of processes by which an organism can perceive its orientation with respect to gravity. In animals, stimuli come from labyrinth system of the inner ears, monitoring the direction of motion; visual stimuli, with information on orientation and motion; pressure receptors, which tell the organism which body surfaces are in contact with the ground; and proprioceptive cues, which report which parts of the body are in motion.
Identifier: GO:0050957
Synonyms: sensory perception of orientation with respect to gravity
Parent terms: is a sensory perception; part of neuromuscular process controlling balance
